# STAT3 (signal transducer and activator of transcription 3)

Organism: Homo sapiens
Source: ChEA3 tissue library, cervix
Content: genes co-expressed with the factor in samples of this tissue

Co-expressed genes (300):
H6PD, RETREG3, IGFBP1, RNF24, PLLP, STOM, CTSD, COL18A1, TNS1, ENPP7P12, RDH10, TNFRSF18, TSNARE1, SRRM3, SNX21, CRISPLD2, ADRA2C, RIPOR3, GFPT2, DDB1, CALHM2, LDLR, RP11-43D4.2, PREX1, MTCH1,
EBF4, AC073621.2, KDM4B, FDFT1, SORT1, RAB11FIP1, ATP2A3, MTHFR, NTN1, CT45A3, COL5A3, HMGN1P36, GAGE12H, RP11-368J22.2, ARHGEF10L, NLRC5, AKNA, STYXL2, NOTCH1, CHRD, SORBS1, C4B, NNMT, C3orf18, KLHL21,
PPEF2, LTBP1, C4A, XAGE1A, NAPSA, ADAMTS2, ANXA6, THPO, H2BC27P, PTPRU, COL15A1, TNXB, LRP10, TGM2, GNE, FLCN, USP22, XAGE2, GOLGA3, CAMSAP1, DHX8, ST3GAL1, TRAJ29, SLC17A9, CD5,
STIM1, RP11-1094M14.8, CT45A6, FOSL2, HDAC5, TRBJ1-6, DGLUCY, VCAM1, SMTNL2, GYPC, USP11, H3C11, IGHV3-21, IGFBP4, ZZEF1, ECE1, CELSR1, TP53I11, LLNLF-173C4.2, LRP1, SOD3, NOTCH3, C1QC, BNIP3P27, H4C13,
AR, MBTPS1, OR2I1, EPHB3, C2CD4B, ZAP70, RP11-120K18.3, IGLV1-40, MTUS1, TEP1, CNP, H4C6, ATP2A2, SMG6, IGLV7-43, IGLV1-36, IGHV3-23, VPS13D, CHST3, DUOXA1, IGHV2-5, GOLGA2, TRBJ1-5, GDF6, TNRC18,
E2F3P1, WDR91, IGHV3-33, CCR8, EHMT1, MYBPC2, EXOC7, UBA7, IGFBP5, AL513122.2, TRANK1, IGHV1-58, SH3PXD2B, GIMAP1-GIMAP5, IGHV3-15, RRM1, GUCD1, IGHV3-72, NPLOC4, SPSB1, IGHV3-49, IGHV4-59, GGT5, ESAM, COL1A1,
NBL1, H2BC12L, PI4KA, TP73, IGHV4-55, CT45A10, ARAP1, CNTNAP1, IGHA2, SFRP2, ACSS2, LLNLF-176F2.1, GRAMD4, BECN1, IGLC2, GPR174, TBKBP1, UBE4B, PLEKHM1, IGLV1-44, SIGLEC1, TRPV4, TAP1, PTGDS, NFE2L1,
HS6ST1, IGLV5-45, IGLV2-23, NRSN1, HSPB8, LURAP1L, SOX21, ABLIM1, PADI3, ASAP3, GNL3L, ABCA13, HAPLN3, IGHJ3P, RP3-509L4.3, TRBV5-1, IQCF2, IGHV3-13, CLDN4, VWA1, NAP1L4, SYNGR1, RP5-1050K3.3, COL13A1, MAP3K6,
SHC2, SYNJ2, ZNF750, NUP98, IGLV3-19, SPSB4, ADPGK, PTP4A3, ABCF3, SYTL5, CDKN1C, IGHV4-34, DGCR2, LRIG1, ELOVL2, MYH14, IGHV3-74, PLA2G3, TXNDC5, IGHV3-30, CALB2, SEC61A1, TXLNA, IGHV3-63, IGHV3-73,
PDXK, TRIM2, NPC1, SIT1, PTPRG, PLEKHG7, TIFAB, IGHG1, AC133141.1, DTX2P1, IRF7, ELOA3P, SPOCK2, TRBV19, IGHV4-39, RP11-293G6__B.8, MAGED2, BPIFA3, TOLLIP, STAB1, TRBJ1-4, WIPI1, PLCG2, CYP51A1P3, CPT1A,
DYNC1H1, TRIM4, IGLV4-69, AC233755.2, DUOX1, CD3E, STAT2, ZFHX3, MMS19, IGLV2-14, CASZ1, PRXL2A, PLXNB1, IGLV1-47, HSPG2, IGHV3-6, IGHV1-14, FSTL1, SMTNL1, OXER1, IGLV3-10, KRT15, RETREG1, RPL36P2, ZXDC,
NUAK1, RAPGEFL1, CTTN, FCGBP, SPARC, TGFBR3, CABIN1, RP11-216L13.16, IGHV3-7, H1-2, KLHL24, ARHGAP23, SNED1, CX3CL1, PLXNA1, CTB-152G17.5, IGKV2-28, RPL17P40, TTYH3, IGLV3-21, PML, S100A9, PSAP, IGHA1, DPYSL2
